Organism: Dictyostelium discoideum
Source: Gene Ontology annotations
Aspect: molecular function
Evidence codes: IEA electronic annotation

Genes annotated directly: enables, IEA (4):
manE, manD, manC, manB

Further genes annotated to more specific terms (10):
DDB_G0268754, DDB_G0275917, DDB_G0277051, DDB_G0284391, DDB_G0284393, DDB_G0284395, DDB_G0292918, manA, manF, manG

GO term: mannosidase activity
Catalysis of the hydrolysis of mannosyl compounds, substances containing a group derived from a cyclic form of mannose or a mannose derivative.
Identifier: GO:0015923
Parent terms: is a hydrolase activity, hydrolyzing O-glycosyl compounds
Child terms with annotated genes: alpha-mannosidase activity (13); beta-mannosidase activity (1)
